Organism: Homo sapiens
Source: Enrichr library BioPlex 2017
Set type: proteins that physically interact with the named protein or belong to its complex
Resource: http://bioplex.hms.harvard.edu/

Genes (16):
- ADGRG5 (adhesion G protein-coupled receptor G5)
- CDC50B (cell division cycle 50 P4-ATPase accessory subunit B)
- CHRND (cholinergic receptor nicotinic delta subunit)
- ENTREP1 (endosomal transmembrane epsin interactor 1)
- GABRD (gamma-aminobutyric acid type A receptor subunit delta)
- GPR21 (G protein-coupled receptor 21)
- HTR3A (5-hydroxytryptamine receptor 3A)
- LYPD6 (LY6/PLAUR domain containing 6)
- PNLDC1 (PARN like ribonuclease domain containing exonuclease 1)
- PTH1R (parathyroid hormone 1 receptor)
- SLC39A4 (solute carrier family 39 member 4)
- STS (steroid sulfatase)
- TM2D2 (TM2 domain containing 2)
- TMPRSS12 (transmembrane serine protease 12)
- UPK1A (uroplakin 1A)
- YIPF3 (Yip1 domain family member 3)

Gene set: SIDT2
